# HCK (HCK proto-oncogene, Src family tyrosine kinase)

Organism: Homo sapiens
Source: KEA3, PTMsigDB library
Content: substrates from PTMsigDB

Substrates (9):
STAT5B TBK1 STAT5A ELMO1 ADAM15 BCR ABL1 HCK RAPGEF1
